Organism: Drosophila melanogaster
Source: Gene Ontology annotations
Aspect: biological process
Evidence codes: IBA biological aspect of ancestor; IMP mutant phenotype

Genes annotated directly (6):
- Cirl (Calcium-independent receptor for alpha-latrotoxin): involved in, IMP PMID:36890234
- ppk (pickpocket): involved in, IMP PMID:25456135
- ppk26 (pickpocket 26): involved in, IMP PMID:25456135
- stum (stumble): involved in, IMP PMID:24626929; IBA
- Tmc (Transmembrane channel-like): involved in, IMP PMID:27298354
- Zmynd10 (Zinc finger MYND-type containing 10): involved in, IMP PMID:23891471

GO term: proprioception
The series of events by which an organism senses the position, location, orientation, and movement of the body and its parts. Proprioception is mediated by proprioceptors, sensory nerve terminals found in muscles, tendons, and joint capsules, which give information concerning movements and position of the body. The receptors in the labyrinth are sometimes also considered proprioceptors.
Identifier: GO:0019230
Parent terms: is a sensory perception; part of neuromuscular process controlling posture
Child terms with annotated genes: perception of rate of movement (1)
